Phenotype: 3-5 toe syndactyly
Species: Homo sapiens
Database: Human Phenotype Ontology gene annotations
Description: Syndactyly with fusion of toes three to five.
Identifier: HP:0010716
Synonyms: Webbed 3rd-5th toes
Parent terms: is a Toe syndactyly

Genes with this phenotype in their diseases (1):
- CCNQ (cyclin Q): syndactyly-telecanthus-anogenital and renal malformations syndrome (OMIM:300707, 1/1)
